Disease: Hypocalcemic vitamin D-dependent rickets
Species: Homo sapiens
Database: Orphanet rare diseases and associated genes
Description: A rare, genetic disorder of vitamin D metabolism characterized by severe hypocalcemia leading to osteomalacia and rachitic bone deformations, and moderate hypophosphatemia.
Identifier: ORPHA:289157
Parent terms: is a Hypocalcemic rickets

Associated genes (2):
- CYP27B1 (cytochrome P450 family 27 subfamily B member 1): disease-causing germline mutation(s)
- CYP2R1 (cytochrome P450 family 2 subfamily R member 1): disease-causing germline mutation(s)
